Organism: Drosophila melanogaster
Source: TFLink, small-scale evidence

Targets (2):
- rpr (reaper): electrophoretic mobility shift assay [REDfly]; PMID 19282966, 20965965
- Socs36E (Suppressor of cytokine signaling at 36E): electrophoretic mobility shift assay [REDfly]; PMID 20965965, 23583584; electrophoretic mobility shift assay [REDfly]; PMID 20965965, 23583584

Transcription factor: apt (apontic)
